positive regulation of branching involved in ureteric bud morphogenesis
Mus musculus, Gene Ontology annotations

Any process that increases the rate, frequency or extent of branching involved in ureteric bud morphogenesis, the process in which the branching structure of the ureteric bud is generated and organized. The ureteric bud is an epithelial tube that grows out from the metanephric duct. The bud elongates and branches to give rise to the ureter and kidney collecting tubules.

Identifier: GO:0090190
Parent terms: is a positive regulation of multicellular organismal process; is a regulation of branching involved in ureteric bud morphogenesis; is a positive regulation of morphogenesis of an epithelium
Regulates: positively regulates branching involved in ureteric bud morphogenesis
Aspect: biological process
Evidence codes: IDA direct assay; IEA electronic annotation; IGI genetic interaction; IMP mutant phenotype; ISO sequence orthology; ISS sequence or structural similarity

Genes annotated directly (22):
- Agt (angiotensinogen): involved in, ISO
- Agtr1a (angiotensin II receptor, type 1a): involved in, ISO; IEA
- Agtr1b (angiotensin II receptor, type 1b): involved in, ISO
- Agtr2 (angiotensin II receptor, type 2): involved in, IMP PMID:18607644; ISO; IEA
- Bmp4 (bone morphogenetic protein 4): involved in, ISO
- Gdnf (glial cell line derived neurotrophic factor): involved in, IMP PMID:17229286; ISS; ISO; IEA
- Grem1 (gremlin 1, DAN family BMP antagonist): acts upstream of or within, IGI with Bmp4 PMID:17522159; IDA PMID:21281623 | involved in, IDA PMID:17522159
- Hoxb7 (homeobox B7): involved in, IMP PMID:17881463
- Lgr4 (leucine-rich repeat-containing G protein-coupled receptor 4): involved in, IMP PMID:21523854
- Lhx1 (LIM homeobox protein 1): involved in, IMP PMID:16216236
- Maged1 (MAGE family member D1): involved in, IMP PMID:19268530
- Nog (noggin): involved in, IDA PMID:12141440; IDA PMID:17522159
- Pax2 (paired box 2): involved in, IMP PMID:17881463
- Sall1 (spalt like transcription factor 1): acts upstream of or within, IMP (positively regulates branching involved in ureteric bud morphogenesis) PMID:24550112
- Six1 (sine oculis-related homeobox 1): acts upstream of or within, IGI with Bmp4 PMID:21281623 | involved in, IMP PMID:17300925
- Six4 (sine oculis-related homeobox 4): involved in, IMP PMID:17300925
- Smo (smoothened, frizzled class receptor): involved in, IMP PMID:16396903
- Sox8 (SRY (sex determining region Y)-box 8): involved in, IMP PMID:21212101
- Sox9 (SRY (sex determining region Y)-box 9): involved in, IMP PMID:21212101
- Tgfb1 (transforming growth factor, beta 1): involved in, ISO; IEA
- Vegfa (vascular endothelial growth factor A): involved in, IDA PMID:16291795
- Wnt2b (wingless-type MMTV integration siteWNT): acts upstream of or within, IDA PMID:11507767
